Organism: Homo sapiens
Source: UniBind robust binding sites (part 1 of 3)
Method: ChIP-seq peaks with a well-placed motif match, within 1000 bases of a transcription start site; from most of the collection's experiments

Genes with a site, most supported first (7624):
KIF2C, DEPDC1, DEPDC1-AS1, DCLRE1B, AP4B1, TTF2, CD101-AS1, NUF2, RGS5, LOC127814295, COP1, ENSG00000236021, KIF14, UBE2T, C1orf35, AHCTF1, CSTF2T, RPS13, COX8A, ENSG00000256100, CDCA5, ZFPL1, PRCP, DDIAS, FAM76B,
CEP57, FOXM1, RHNO1, CDCA3, USP5, LOC105369728, ENSG00000291107, TIMELESS, HMGB1, AL353648.1, RFC3, DIAPH3, CDIN1, DUT, DUT-AS1, CEP152, ENSG00000259700, PCLAF, ENSG00000259316, BLM, CRTC3-AS1, PRC1, REXO5, ERI2, PLK1,
GINS3, AC009118.2, FHOD1, CDT1, AURKB, BRIP1, BIRC5, CEP192, ENSG00000266969, UHRF1, ZNF833P, SYCE2, CEP89, FAAP24, BCL2L12, IRF3, ZNF331, CENPO, PTRHD1, CENPA, FOXN2, LOC105374593, NCAPH, BUB1, LOC105373554,
ICA1L, PCNA, MYBL2, MIS18A, C21orf58, PCNT, FANCD2, ENSG00000291078, RBSN, ENSG00000289750, POC1A, TRIM59, TRIM59-IFT80, RFC4, TACC3, TMEM129, ZBED11, ENSG00000288606, DCK, MND1, CENPU, PPWD1, CENPK, BRD8, KIF20A,
SPDL1, E2F3, ENSG00000289981, GMNN, H3C2, H2BC16P, H2AC16, UBE3D, ORC3, RARS2, MMS22L, MIR2113HG, CCM2, DMTF1, DMTF1-AS1, XRCC2, RNU6-1276P, ESCO2, PBK, LOC100130612, ASH2L, DSCC1, TBC1D31, ATAD2, RECQL4,
LRRC14, NUDT2, KIF24, CENPP, NOL8, ENSG00000158169, MOSPD2, FANCB, PABIR3, PABIR2, CENPS, CENPS-CORT, AL139424.1, E2F2, RCC1, CLSPN, SNIP1, NASP, ENSG00000289407, RAD54L, CDC7, DDX20, LOC101928718, IQGAP3, FIRRM,
METTL18, IER5, ENSG00000289589, DTL, INTS7, EXO1, ENSG00000288723, SUV39H2, ENSG00000272853, ARL5B, MASTL, YME1L1, ZWINT, LOC124902546, CDK1, DNA2, CEP55, HELLS, NOLC1, SMC3, MKI67, RRM1, WEE1, FAM111A, INCENP,
AP002793.1, ALG8, KCTD21-AS1, DLG2, TMEM126B, CEP295, CHEK1, ENSG00000288907, VPS26B, NCAPD3, NCAPD2, MRPL51, ESPL1, SLC35E3, HSP90B1, TTC41P, MIR3652, C12orf75, VPS29, RAD9B, ENSG00000278993, PXMP2, POLE, ENSG00000256632, BRCA2,
ZAR1L, KBTBD6, KBTBD6-DT, SUCLA2, NUDT15, TXNDC16, GPR137C, CDCA4, BUB1B, RAD51, RAD51-AS1, THAP10, LRRC49, ARID3B, EDC3, RCCD1, ENSG00000258384, NFATC2IP, CTCF, LOC100505942, CMC2, CENPN, ENSG00000286221, GINS2, DERL2,
MIS12, WRAP53, TP53, SPAG5, ENSG00000227543, ATAD5, FBXL20, AC005288.1, PSMC3IP, AC067852.5, KPNA2, TK1, AFMID, TYMS, ENSG00000176912, CDKN2D, SPC24, ASF1B, ADGRL1-AS1, MYO9B, HAUS8, SMG9, QPCTL, SNRPD2, LIG1,
ZSWIM9, C19orf48P, ENSG00000268889, UBE2S, C2orf69, LOC101927687, TRMT6, MCM8, ENSG00000286235, GINS1, TPX2, ENSG00000289492, TTLL9, DSN1, CENPM, RAD18, EMC3, ENSG00000291224, KIAA1143, KIF15, CDC25A, TOPBP1, ENSG00000291042, SLBP, CEP135,
EXOC1-AS1, LIN54, COQ2, ZGRF1, LARP7, MAD2L1, ENSG00000250938, PLK4, NEIL3, BRD9, TRIP13, TNPO1, DCP2, HNRNPA0, TCOF1, H3C4, H2AC9P, MCM3, SNHG5, NUDT1, MRM2, ENSG00000286192, RPA3, UMAD1, ENSG00000283549,
AGFG2, NUP205, ERI1, GINS4, MCM4, PRKDC, MYBL1, RAD21, RAD21-AS1, MIR3610, MYC, MTAP, ENSG00000264545, IFT74, PLAA, ARHGEF39, ZNF367, SMC2, ZDHHC12, ENSG00000223478, HMGB3, ZNF684, STIL, TRMT13, SASS6,
RASAL2, RASAL2-AS1, ASPM, CR1L, CD46P1, NUP133, ENSG00000223635, DCLRE1C, CISD1, IPMK, CTNNA3, ARHGAP19, ARHGAP19-SLIT1, KAZALD1-DT, FAM24B, C10orf88B, EIF3F, BTBD10, AC021269.3, E2F8, CSTF3, CSTF3-DT, TMEM258, FEN1, MIR611,
SLC3A2, SNHG1, SNORD25, SNORD27, SNORD26, LIPT2, LIPT2-AS1, POLD3, CWC15, KDM4D, DDX10, ZW10, HMBS, FERRY3, RAD51AP1, RECQL, GOLT1B, TROAP, NEMP1, TMPO, TMPO-AS1, APAF1, IKBIP, NUP37, PARPBP,
FAM222A, ERP29, TMEM116, ALG5, EXOSC8, AKAP11, RNASEH2B, ENSG00000233672, OBI1, CHAMP1, PIP4P1, PNP, LRR1, RPS29, POLE2, GPHN, ZFYVE21, XRCC3, CTDSPL2, ENSG00000259595, ZWILCH, RPL4, PIAS1, TICRR, TEDC2,
ENSG00000260874, RMI2, LOC105371083, LOC112694756, ZNF688, AC002310.2, VPS35, ORC6, CDC6, BRCA1, NBR2, HROB, MRPL27, EME1, SRSF1, ENSG00000266086, RAD51C, TEX14, IGBP1C, PRR11, SKA2, STRADA, PRPSAP1, BAHCC1, NDC80,
METTL4, CEP76, PSMG2, C18orf54, STARD6, RTTN, LOC105372180, ZNF653, ENSG00000267477, BRME1, CC2D1A, ZNF724, CCNE1, WDR62, THAP8, SAE1, VRK3, ZNF473, POLD1, KMT5C, MSH2, MSH6, SUCLG1, ENSG00000289076, R3HDM1,
ZRANB3, MCM6, CXCR4, ARL6IP6, PRPF40A, GORASP2, NOP58, ABCB6, PTMA, HJURP, DTYMK, ING5, SNRPB, TTI1, RPRD1B, PARD6B, LTN1, TRMT2A, RANBP1, HSCB, CHEK2, SETD5, THUMPD3-AS1, ENSG00000180385, ENSG00000184220,
POLQ, STAG1, STAG1-DT, RSRC1, ECT2, POLN, HAUS3, ENSG00000290263, MRFAP1L2, LINC02482, NCAPG, DCAF16, RFC1, H2AZ1, ENSG00000245322, CCNA2, PPID, FBXO8, CEP44, ING2, ING2-DT, CCT5, ATPSCKMT, NADK2, SLF1,
KIAA0825, AC025766.1, CDC23, SPRY4, LINC01844, G3BP1, ATOX1, H4C3, H2BC11, H2AC11, H2BC12, H2AC12, MIR3143, TAF11, NFYA, OARD1, PRIM2, AKIRIN2, CASP8AP2, MAP3K7, AKAP7, FBXO5, AL080276.2, MPC1, ENSG00000261420,
CEP43, Z94721.1, ENSG00000272980, Z94721.3, ANLN, MATCAP2, CHCHD2, RFC2, MCM7, AP4M1, PDIA4, NCAPG2, RPS20, SNORD54, ENSG00000253603, TERF1, MTBP, MRPL13, ZFAT, TONSL, FANCG, C9orf40, ENSG00000203321, TMEM245, INIP,
RNU6ATAC, TMEM203, NDOR1, SUV39H1, SLC25A14, LINC02606, AUNIP, AL033528.2, RPA2, AK2, CDKN2C, ENSG00000290102, ITGB3BP, EFCAB7, MTF2, TMED5, CCDC18, ANP32E, RNU2-17P, GABPB2, CDC42SE1, ZNF687, ZNF687-AS1, FLAD1, GBA1,
HCN3, POU2F1, ENSG00000272205, RO60, UCHL5, ACTG1P25, ENSG00000291234, KLHL12, NEK2, NEK2-DT, ABCB10, ZNF695, NET1, CDNF, HSPA14, MSANTD7, NSUN6, FAS, ACTA2, ENSG00000275693, RPP30, KIF11, ENTPD1-AS1, TAF5, NHLRC2,
DCLRE1A, RNF141, IRAG1-AS1, KIF18A, METTL15, CKAP5, LRP4-AS1, FAM111B, ENSG00000289635, RNASEH2C, RAD9A, CDK2AP2, ENSG00000289343, EMSY, EMSY-DT, MRE11, ANKRD49, H2AX, ENSG00000214826, LOC374443, GPR19, RACGAP1, ESYT1, AC034102.6, YEATS4,
E2F7, ISCU, MVK, MMAB, GPN3, FAM216A, RFC5, RNF34, ENSG00000286586, ZNF268, PROSER1, NHLRC3, METTL3, FKBP3, FANCM, MIS18BP1, CDKN3, MTHFD1, ENSG00000234911, ALDH6A1, LIN52, GTF2A1, GTF2A1-AS1, LINC02321, VRK1,
SIVA1, TEDC1, OIP5-AS1, TP53BP1, MAP1A, MFAP1, WDR76, MNS1, C2CD4A, KIF23, KIF23-AS1, UBL7, UBL7-DT, MRPS11, MRPL46, AEN, POLR3K, SNRNP25, RPUSD1, CHTF18, CCNF, PAQR4, TFAP4, NUBP1, ENSG00000289073,
KIF22, SHCBP1, ACD, PARD6A, CENPT, RFWD3, TMPOP2, RPA1, SMYD4, YBX2, SHMT1, COPRS, TRIM37, LOC124904039, FDXR, ANAPC11, ALYREF, MIR924HG, MALT1, MALT1-AS1, PTBP1, ENSG00000284490, ZNF823, ZNF443, ENSG00000268870,
DHPS, ENSG00000285589, RNASEH2A, RFX1, AC022098.4, DDX39A, RAB8A, SNRPA, ACTMAP, HNRNPUL1, XRCC1, PINLYP, ZNF45, SYNGR4, TMEM143, PPFIA3, PIH1D1, ALDH16A1, ZNF701, ZNF813, ZNF530, RRM2, MATN3, FANCL, AC007250.1,
TTC21B, SPC25, PPIG, NIF3L1, PPIL3, ORC2, ENSG00000183308, SUMO1, USP37, CNOT9, CDC25B, SNX5, MGME1, DNMT3B, RBL1, AL136172.1, MRGBP, RTEL1-TNFRSF6B, RTEL1, TPD52L2, ENSG00000268858, ENSG00000290226, DIP2A, ENSG00000289421, UFD1,
CDC45, HMGXB4, GTPBP1, NCAPH2, LMF2, XPC, LSM3, SGO1, ENSG00000231304, MCM2, TPRA1, HMCES, AC137695.3, IFT80, SMC4, RPL39L, FBXO45, WDR53, ZNF718, MAEA, DHX15, GSTCD, INTS12, OSTC, SCLT1,
C4orf33, GUCY1B1, ETFDH, C4orf46, HMGB2, ENSG00000288728, AGA, NUP155, TTC33, DEPDC1B, ENSG00000287434, IPO11, CENPH, ENSG00000280187, GIN1, PPIP5K2, LMNB1, LMNB1-DT, CDC25C, PTTG1, MXD3, HNRNPAB, ENSG00000289390, H2AC8, H2BC13,
H2AC13, H2BC14, H2AC14, H2BC17, H2AC17, MDC1, TUBB, MSH5, CLIC1, MSH5-SAPCD1, NEU1, SNRPC, CENPQ, MMUT, DST, HINT3, CENPW, MTFR2, BCLAF1, MRPL18, TCP1, H2AZ2, H2AZ2-DT, FIGNL1, ENSG00000290114,
ZNF736, RUNDC3B, ZCWPW1, MEPCE, PNPLA8, TNKS, DPYSL2, WRN, PURG, OXR1, ENSG00000253582, NUDCD1, ENY2, PLGRKT, CNTLN, MELK, POLR1E, TLE4, CTSV, POLE3, C9orf43, POLA1, KANTR, AL591212.1, ERCC6L,
TIMM8A, TREX2, HAUS7, C1orf159, PNRC2, HMGN2, CDC20, CDC20-DT, TOE1, MUTYH, MMACHC, CCDC163, ORC1, PRPF38A, MRPL37, CYB5R5, TRIM33, RNVU1-23, CHTOP, ENSG00000271853, AL162258.2, FDPS, NES, HDGF, PPOX,
ENSG00000290115, OLFML2B, AL592146.2, NUCKS1, LIN9, ZNF678, ADSS2, AKR1E2, ACBD7, STAM, STAM-DT, RTKN2, KIFBP, DNAJC9, DNAJC9-AS1, COMTD1, NSMCE4A, BUB3, NAP1L4, MRPL17, NUCB2, CCDC34, ELP4, IMMP1L, PSMC3,
CLP1, SELENOH, ENSG00000254732, LPXN, ZFP91, ENSG00000255073, PATL1, GANAB, ATL3, ATG2A, POLA2, ENSG00000285816, AP000944.6, CFL1, RBM14, RBM14-RBM4, NUDT8, NUMA1, LRRC51, LRTOMT, ANAPC15, CREBZF, RDX, TTC12, TTC12-DT,
RNF26, NECTIN1, ENSG00000254854, SLC37A2, RAD52, M6PR, DDX11, DDX11-AS1, ALG10, ALG10B, SLC38A1, TUBA1B, ENSG00000258017, SPATS2, BLOC1S1, ENSG00000258311, PAN2, LEMD3, LOC124902953, LLPH, LLPH-DT, NUP107, LOC100507250, KRR1, LINC02453,
SCYL2, DEPDC4, FOXN4, OAS3, RSRC2, KNTC1, KMT5A, CPAP, CKAP2, CKAP2-DT, BORA, MZT1, RNF31, PSME2, ENSG00000259529, BRMS1L, AL162311.3, ACTN1, ACTN1-DT, AL135818.3, DDX24, IFI27L1, EMC4, RMDN3, SLC12A1,
MYEF2, CTXN2, TIPIN, CLK3, AC100835.1, TTC23, LRRC28, SNRPA1, SNRPA1-DT, PKMYT1, ATP2A1, ATP2A1-AS1, ZNF785, AC093249.2, ZNF689, ENSG00000289491, CYLD, MIR3181, CFAP20, ENSG00000260927, CNOT1, TK2, CKLF, CKLF-CMTM1, SLC7A6OS,
PRMT7, CYB5B, EXOSC6, ENSG00000260156, ADAT1, FANCA, GEMIN4, DBIL5P, MPDU1, MPDU1-AS1, TMEM107, ENSG00000266824, TMEM97, AATF, RPL27, TMUB2, ASB16-AS1, KIF18B, ENSG00000267334, KPNB1, KPNB1-DT, ATP5MC1, DHX40, VMP1, PTRH2,
METTL2A, SUMO2, NUP85, MFSD11, SRSF2, CEP131, P4HB, MAFG, MAFG-AS1, LRRC45, CENPX, ZNF519, MEX3C, TIMM21, FBXO15, WDR18, ABCA7, PLEKHJ1, SF3A2, MIR6789, LINC01775, SH3GL1, CHAF1A, PLIN5, RANBP3,
RANBP3-DT, PRKCSH, ODAD3, ZNF441, ZNF563, ZNF799, ENSG00000268744, CALR, IER2, LSM4, ZNF93, ZNF90, ENSG00000289297, ZNF492, ZNF730, ZNF675, HAUS5, HAUS5-DT, RBM42, SDHAF1, ZNF850, ZNF850-DT, HNRNPL, ZNF180, TMEM160,
AC011466.1, ZNF321P, ZNF417, ENSG00000269476, ZNF256, IAH1, FLJ33534, CIMIP5, SMC6, GEN1, TTC32, ENSG00000271991, PUM2, SELENOI, ADGRF3, GTF3C2, GTF3C2-AS2, TRMT61B, APLF, FBXO48, ZNF638, RAB11FIP5, AC010913.1, TTC31, CCDC142,
DNAH6, CKAP2L, SMPD4BP, MZT2A, GPD2, PKP4, CCDC148, IFIH1, GCA, HAT1, CDCA7, LNPK, CYP20A1, ENSG00000289294, NDUFS1, EEF1B2, BARD1, ENSG00000289018, FAM110A, E2F1, PXMP4, RALGAPB, SACK1D, DHX35, ENSG00000261431,
AL023803.3, TOP1, CSE1L, CSE1L-DT, VAPB, SYCP2, FAM217B, DIDO1, GID8, YTHDF1, LOC105377134, TIAM1, TIAM1-AS1, DGCR8, LOC107985532, MIR301B, MCM5, APOBEC3B, RANGAP1, LMCD1, ENSG00000227110, SEC22C, GMPPB, DCAF1, FHIT,
SHQ1, CIP2A, DZIP3, ABHD10, SPICE1, ENSG00000285943, HSPBAP1, SLC49A4, CCDC14, DBR1, PLSCR1, HLTF, HLTF-AS1, TRA2B, RNF168, ZNF732, NSD2, PI4K2B, PDS5A, NMU, PAICS, PPAT, RASGEF1B, UBE2D3, ENSG00000246560,
AFG2A, NUDT6, JADE1, ANAPC10, ABCE1, ENSG00000285713, C5orf22, DROSHA, FBXO4, KIF2A, ENSG00000288643, SREK1IP1, CWC27, XTBD1, C5orf24, ZNF346, ZFP62, DEK, TCF19, CCHCR1, CSNK2B, GPANK1, ENSG00000263020, FKBP5, GLO1,
CNPY3, ENSG00000287825, SLC29A1, AARS2, SLC35A1, PPIL4, MTRF1L, SP4, ENSG00000290069, CYCS, LSM5, ZNF680, ZNF107, ZNF92, BAZ1B, DBF4, SLC25A40, ZNF789, FAM185A, AC105052.5, METTL2B, EXOC4, CNOT4, CHMP7, CCDC25,
GGH, FBXO43, MED30, NTAQ1, TRAPPC9, HAUS6, TUSC1, UBAP2, RN7SKP114, ENSG00000288949, VPS13A, VPS13A-AS1, CEP78, ENSG00000289440, HNRNPK, RMI1, PTPDC1, CDC14B, ZNF782, PRPF4, CDC26, ENSG00000229582, ODF2, LRRC8A, KYAT1,
NUP214, SAPCD2, CLTRN, ENSG00000285602, CA5BP1, SCML1, ZNF41, ENSG00000196741, EBP, ENSG00000286268, SMC1A, RIBC1, USP51, ENSG00000288739, THOC2, LAGE3, ATAD3A, PARK7, LZIC, NMNAT1, AL357140.2, SPEN, SPEN-AS1, FBXO42, MRTO4,
EMC1, ZNF436, ZNF436-AS1, GALE, SRSF10, STMN1, MIR3917, CEP85, UBXN11, ENSG00000289452, NUDC, TENT5B, FAM76A, AL020997.5, PPP1R8, ENSG00000286433, SNHG12, SNORA16A, SRSF4, PUM1, SNRNP40, ZCCHC17, KHDRBS1, INPP5B, CAP1,
CCDC30, YBX1, ENSG00000285728, TESK2, ENSG00000288208, DMBX1, FAF1, ZYG11A, TCEANC2, TMEM59, MIR4781, PARS2, JUN, FGGY, HSD52, TM2D1, USP1, SERBP1, LRRC40, SRSF11, PIGK, ENSG00000289212, BCL10, ENSG00000223653, LMO4,
DR1, ENSG00000223745, CDC14A, SLC25A24, AL359258.2, ENSG00000280186, GPSM2, CLCC1, PSRC1, PSMA5, RBM15, RBM15-AS1, CEPT1, DRAM2, MAGI3, RSBN1, AL137856.1, BCAS2, TRIM45, TENT5C, TENT5C-DT, PHGDH, VPS45, ENSG00000285184, RPRD2,
RN7SL600P, PSMD4, SLC39A1, AL358472.4, CREB3L4, AL358472.3, TPM3, HAX1, SHC1, CKS1B, ADAM15, KHDC4, PMF1, PMF1-BGLAP, TMEM79, SMG5, PEX19, PCP4L1, AL356441.1, MGST3, UCK2, TMCO1, SUCO, PRDX6, PRDX6-AS1,
DARS2, CENPL, CACYBP, LOC105371622, TOR3A, CEP350, AL353708.1, TPR, ODR4, IPO9, IPO9-AS1, SNRPE, LINC00467, ENSG00000287033, PPP2R5A, LINC02608, NSL1, TATDN3, CENPF, TAF1A, TAF1A-AS1, NVL, SRP9, SNAP47, TRIM11,
AL139288.1, MTR, FH, ZNF670-ZNF695, ZNF670, ZNF669, ENSG00000286747, ENSG00000290683, ZNF672, LARP4B, RBM17, DHTKD1, MCM10, ARHGAP21, PDSS1, SELENOOLP, ENSG00000279212, ACBD5, ZNF248, ENSG00000236514, ZNF33A, ZNF37BP, ZNF33B, LOC105378268, HNRNPF,
ZNF239, ZNF488, SIRT1, DDX50, LRRC20, EIF4EBP2, MICU1, ENSG00000288559, ADK, KAT6B, ZNF503, ZNF503-AS2, AC010997.3, PPIF, PANK1, BTAF1, TBC1D12, PI4K2A, CWF19L1, SLF2, AL138762.1, CNNM2, LOC107984265, SFR1, CFAP43,
ITPRIP, SMNDC1, EIF3A, ENSG00000289126, TIAL1, MCMBP, C10orf88, OAT, EDRF1, EDRF1-DT, AL158835.2, C10orf143, PHRF1, KCNQ1OT1, NUP98, PGAP2, TRIM5, TMEM41B, ZBED5, ZBED5-AS1, FAR1, ENSG00000254791, SAAL1, ENSG00000255254, TCP11L1,
TRIM44, HSD17B12, DDB2, SSRP1, TIMM10, ZDHHC5, FAM111A-DT, LOC100422399, STX3, AP000640.1, TMEM138, CYB561A3, EEF1G, ENSG00000289562, HNRNPUL2, HNRNPUL2-BSCL2, RTN3, NAA40, ESRRA, SAC3D1, DPF2, SART1, RBM4, RBM4B, PC,
RPS6KB2, RNF121, XNDC1N, XNDC1N-ZNF705EP-ALG1L9P, CLPB, FCHSD2, PAAF1, COA4, C2CD3, PPME1, SPCS2, XRRA1, UVRAG, ENSG00000255507, CLNS1A, INTS4, PCF11, CCDC83, ENSG00000279742, EED, ENSG00000288809, SLC35F2, RAB39A, NPAT, ATM,
EXPH5, SIK2, DRD2, BUD13, BUD13-DT, RNU6-592P, CCDC15, CCDC15-DT, STT3A, ENSG00000149557, HYLS1, FOXRED1, SRPRA, DCPS, TIRAP-AS1, CCDC77, EMG1, PHB2, ENSG00000290146, MAGOHB, LRP6, AC008115.1, APOLD1, ATF7IP, ENSG00000244573,
ENSG00000290040, WBP11, C12orf60, EPS8, DERA, C2CD5, ENSG00000250166, SINHCAF, ETFBKMT, GXYLT1, PUS7L, IRAK4, PLEKHA8P1, ANO6, RPAP3, ENSG00000257433, CCNT1, DDX23, RHEBL1, TUBA1C, ENSG00000258101, FMNL3, BCDIN3D, LARP4, CSRNP2,
AAAS, SP1, CBX5, HNRNPA1, ENSG00000289154, ORMDL2, SARNP, CDK2, PMEL, AC025162.1, PA2G4, NABP2, STAT2, SPRYD4, GLS2, ENSG00000285528, HSD17B6, PRIM1, SHMT2, AC137834.2, R3HDM2, R3HDM2-DT, PIP4K2C, TSFM, SAXO6,
TBC1D15, NAP1L1, PPP1R12A, PPP1R12A-AS1, METTL25, CCDC59, KITLG, LOC105369885, ENSG00000139323, POC1B-GALNT4, ATP2B1, ATP2B1-AS1, SNRPF, SNRPF-DT, SLC25A3, BLTP3B, BLTP3B-DT, NFYB, RIC8B, ENSG00000257545, UNG, DRC10, TPCN1, SPRING1, RNFT2,
RPLP0, PXN-AS1, MLEC, CAMKK2, ANAPC5, MPHOSPH9, MTRFR, SBNO1, SBNO1-AS1, MIR8072, TCTN2, BRI3BP, AC137590.2, EP400P1, ZNF84, ZNF84-DT, MPHOSPH8, CRYL1, XPO4, SKA3, MRPL57, MIPEPP3, LOC101928764, NUP58, AL590787.1,
SLC46A3, SLC7A1, USPL1, MRPS31, KBTBD7, NAA16, DGKH, ZC3H13, CPB2-AS1, RB1, RB1-DT, RCBTB2, AL157813.1, ENSG00000289900, CAB39L, SETDB2, KPNA3, AL136301.1, ENSG00000176124, DLEU2, ENSG00000275559, ENSG00000276089, MRPS31P5, RBM26, RBM26-AS1,
SPRY2, GPR180, UGGT2, IPO5, ING1, TFDP1, PARP2, AL355075.4, RPPH1, OSGEP, APEX1, ANG, RNASE4, ENSG00000259171, SUPT16H, LOC107984643, OXA1L, OXA1L-DT, HAUS4, MIR4707, RNF212B, PABPN1, CHMP4A, ENSG00000254692, G2E3,
ARHGAP5, PPP2R3C, PRORP, ENSG00000258790, PSMA6, GEMIN2, PNN, PNN-AS1, PRPF39, PRPF39-DT, ARF6, VCPKMT, L2HGDH, DMAC2L, TRIM9, TMX1, SOCS4, WDHD1, AP5M1, EXOC5, PCNX4, PCNX4-DT, TRMT5, SLC38A6, HIF1A,
ENSG00000258777, WDR89, LOC105370532, HSPA2-AS1, HSPA2, FNTB, ZFP36L1, SIPA1L1, ACOT2, YLPM1, AF111167.1, ENSG00000289340, SPTLC2, ZC3H14, TDP1, ENSG00000275198, RPS6KA5, PPP4R3A, TRIP11, UBR7, GON7, GLRX5, SNHG10, PAPOLA, ENSG00000260806,
CYP46A1, ARHGAP11B-DT, ARHGAP11B, ARHGAP11A, ENSG00000262728, ARHGAP11A-SCG5, KATNBL1, SPRED1, BMF, GCHFR, CHAC1, SNAP23, HAUS2, LRRC57, ENSG00000285942, TRPM7, LOC128092252, NEDD4, CCNB2, HERC1, SNX1, CIAO2A, DENND4A, RNU6-1, GLCE,
UACA, PKM, COX5A, PPCDC, ENSG00000260483, SIN3A, AC105137.2, SCAPER, IREB2, ZFAND6, SEC11A, AKAP13, MIR7706, ABHD2, AC013565.3, UNC45A, NR2F2, SPATA41, LUC7L, PIGQ, ENSG00000282907, WDR90, ENSG00000228201, CRAMP1, IFT140,
JPT2, RPS2, ENSG00000255198, ENSG00000255513, SNORA78, TRAF7, SNORD60, SNHG19, ENSG00000281010, PGP, ENSG00000215154, LOC652276, LOC101929566, ENSG00000289281, HCFC1R1, THOC6, ZNF200, AC025283.2, DNAAF8, ANKS3, SEPTIN12, SMIM22, CARHSP1, CARHSP1-DT, CLEC16A,
ZC3H7A, AC010654.1, GSPT1, COQ7, COQ7-DT, CCP110, ABCA15P, ENSG00000283421, NDUFAB1, PALB2, DCTN5, ATXN2L, AC145285.3, PAGR1, TAOK2, ALDOA, AC093512.1, TBC1D10B, DCTPP1, ENSG00000288983, FBXL19, FBXL19-AS1, VKORC1, ENSG00000255439, KAT8,
AC135050.5, FUS, RPGRIP1L, FTO, MT2A, SETD6, ENSG00000289004, NUTF2, AARS1, DDX19B, DDX19A, DDX19A-DT, PSMD7, PSMD7-DT, CFDP1, AC009163.7, TMEM170A, ENSG00000261717, DYNLRB2, ENSG00000259867, GAN, ENSG00000289067, C16orf95, C16orf95-DT, KLHDC4,
BANP, CENPBD1P, AFG3L1P, DRC4, PRDM7, GLOD4, MRM3, SLC43A2, AC118754.2, RNF167, SLC25A11, SLC16A13, ZBTB4, ENSG00000181222, KDM6B, PFAS, RPL26, ENSG00000263809, ENSG00000288750, ELAC2, COX10, COX10-DT, ZNF624, AC098850.2, COPS3,
MED9, ALKBH5, SMCR8, TOP3A, ENSG00000267321, RDM1, PSMB3, MED1, P3H4, FKBP10, STAT3, TUBG1, RETREG3, PLEKHH3, CNTD1, COA3, DHX8, HEXIM1, AC142472.1, HEXIM2, ENSG00000224505, CDK5RAP3, SLC35B1, AC015795.1, FAM117A,
KAT7, MMD, SUPT4H1, USP32, APPBP2, ENSG00000259349, PPM1D, MAP3K3, CCDC47, DDX42, PITPNC1, SLC16A6, CDC42EP4, MIF4GD, MIF4GD-DT, SLC25A19, RECQL5, SAP30BP, H3-3B, UNK, MIR4738, FBF1, SEC14L1, EIF4A3, ENSG00000279259,
CCDC137, OXLD1, FN3KRP, ENSG00000263063, USP14, ZBTB14, TUBB6, SNRPD1, KATNAL2, IER3IP1, ENSG00000267228, DYM, C18orf32, AC100778.3, MIR1539, SKA1, POLI, ENSG00000277324, PMAIP1, CYB5A, POLR2E, SLC39A3, ENSG00000267001, SGTA, ZNF57,
FZR1, YJU2, ENSG00000280247, HDGFL2, AC011498.1, SAFB2, SAFB, CATSPERD, LONP1, RFX2, KHSRP, MCOLN1, ZNF266, ENSG00000287275, DNMT1, RAVER1, AC114271.1, QTRT1, TMED1, C19orf38, LDLR, ENSG00000289985, TRIR, GET3, GCDH,
DAND5, DCAF15, MED26, ENSG00000141979, MRPL34, MPV17L2, UBA52, SLC25A42, NR2C2AP, GATAD2A, TSSK6, NDUFA13, ENSG00000258674, ZNF101, ZNF682, ZNF486, ENSG00000267383, ZNF66, ZNF430, ZNF714, ZNF431, ZNF738, ZNF100, ZNF43, ZNF257,
AC074135.1, ZNF681, RPSA2, ZNF726, ZNF254, GPATCH1, ZNF302, SCGB2B2, ENSG00000279329, IGFLR1, PROSER3, NFKBID, ALKBH6, ENSG00000248101, LOC101927572, TBCB, POLR2I, ENSG00000279504, ZNF146, ZNF565, ZNF566, ZNF566-AS1, AC092295.1, ZNF260, ZNF829,
ZNF568, MAP4K1, EIF3K, SIRT2, NFKBIB, PAK4, PAF1, MED29, RPS16, EXOSC5, BCKDHA, GSK3A, ENSG00000279539, CIC, PPP1R13L, POLR1G, ENSG00000279407, PPP5C, SLC1A5, GRWD1, DBP, SEC1P, DHDH, RPS11, PRMT1,
FUZ, PNKP, KCNC3, ETFB, ZNF766, ZNF83, ZNF611, ZNF888, ENSG00000269646, ZNF845, ZNF525, ZNF761, TPM3P9, LENG1, LENG8, LENG8-AS1, AC020922.4, ZNF628, ENSG00000269859, ZNF784, U2AF2, ZNF551, ENSG00000269026, TMEM18, TMEM18-DT,
ENSG00000289136, YWHAQ, UBXN2A, KHK, HEATR5B, GPATCH11, PPM1B, ENSG00000273106, ENSG00000285542, SRBD1, ERLEC1, ENSG00000115239, RTN4, REL, REL-DT, XPO1, FAM161A, ENSG00000289247, RAB1A, ENSG00000226819, NFU1, NAGK, AC007881.3, SFXN5, PRADC1,
CCT7, BOLA3, BOLA3-DT, MOB1A, WDR54, ENSG00000159239, C2orf81, TGOLN2, ENSG00000290110, RETSAT, ELMOD3, GGCX, VAMP8, RNF181, ENSG00000288858, IMMT, AC009309.1, RNF103, EIF2AK3, RPIA, STARD7, ENSG00000204685, SNRNP200, SEPTIN10, ANAPC1,
ZC3H8, ENSG00000226856, CFAP221, SMPD4, MZT2B, CCNT2, ENSG00000224043, RIF1, NR4A2, GALNT3, MAP3K20, HNRNPA3, AC079305.3, MIR4444-1, CWC22, WDR75, ENSG00000288866, ASNSD1, ASDURF, ENSG00000286165, OSGEPL1, OSGEPL1-AS1, PMS1, ORMDL1, HIBCH,
CCDC150, ENSG00000282836, HSPE1, HSPD1, HSPE1-MOB4, FAM117B, METTL21A, IKZF2, AC079610.1, XRCC5, BCS1L, ZNF142, TTLL4, LOC124906119, GMPPA, AC053503.5, CUL3, ENSG00000235013, LINC00471, COPS7B, UBE2F, UBE2F-SCLY, ERFE, STK35, CDS2,
BTBD3, DSTN, RALGAPA2, XRN2, AL117332.1, NXT1, ENSG00000234832, LINC01431, ENTPD6, NANP, ZNF337-AS1, ENSG00000282870, HM13-AS1, SAMHD1, SNHG17, SRSF6, ENSG00000288000, PCIF1, AL162458.1, ZNF335, NCOA5, SLC35H1, LOC124904917, STAU1, ZNFX1,
ZFAS1, SNORD12C, ENSG00000274760, ENSG00000277830, PEDS1-UBE2V1, PEDS1, AURKA, CSTF1, LSM14B, ENSG00000289236, CABLES2, GMEB2, MHENCR, HSPA13, DOP1B, MORC3, AP000692.2, CHAF1B, DYRK1A, AP001437.1, AP001437.2, ESS2, GNB1L, RTL10, ENSG00000289960,
SDF2L1, RSPH14, SNRPD3, GUCD1, GGT1, PITPNB, TTC28-AS1, ENSG00000277460, XBP1, Z93930.2, NF2, ENSG00000213888, PRR14L, RTCB, EIF3D, ATF4, L3MBTL2, TOB2, ENSG00000289841, SNU13, C22orf46P, NAGA, Z99716.2, RRP7A, EFCAB6,
EFCAB6-DT, SMC1B, RIBC2, BRPF1, CRELD1, TATDN2, ENSG00000289763, MRPS25, HACL1, BTD, DPH3, OXNAD1, TBC1D5, LOC105376975, STT3B, ENSG00000288926, MLH1, EPM2AIP1, OXSR1, EXOG, ULK4, TRAK1, SS18L2, ENSG00000289558, SNRK,
SACM1L, ENSG00000230530, SMARCC1, UQCRC1, QRICH1, ENSG00000290315, USP4, TRAIP, RFT1, RPP14, HTD2, CEP15, PTPRG-AS1, ADAMTS9-AS2, KBTBD8, AC020655.1, CADM2, CGGBP1, C3orf38, NSUN3, DHFR2, DCBLD2, AC091212.1, SENP7, ALCAM,
SLC35A5, ATG3, GTPBP8, AC074044.1, ATP6V1A, NAA50, AC108693.2, LRRC58, BTNL12P, EAF2, IQCB1, SEC22A, UMPS, ENSG00000288713, RPN1, ACAD9, ACAD9-DT, CNBP, LOC105374101, MBD4, IFT122, RYK, AMOTL2, SLC25A36, TFDP2,
ATR, PLOD2, HPS3, RAP2B, AC117394.2, ENSG00000289885, SSR3, VEPH1, PDCD10, ACTL6A, USP13, CAMK2N2, DNAJB11, TBCCD1, EIF4A2, AC112907.3, DRC9, RPL35A, LMLN, ZNF141, ENSG00000248564, AC079140.6, ZNF721, PIGG, TMEM175,
GAK, LETM1, STX18, STX18-AS1, LAP3, LCORL, RBPJ, LIAS, RPL9, SMIM14, SMIM14-DT, N4BP2, ENSG00000205794, NSUN7, ENSG00000287182, OCIAD1, FIP1L1, ENSG00000282278, POLR2B, NOA1, CENPC, COX18, NUP54, ENSG00000286074, CNOT6L,
HNRNPD, ENSG00000272677, HNRNPDL, ENOPH1, SEC31A, THAP9, THAP9-AS1, HELQ, MRPS18C, PPM1K, PPM1K-DT, PDLIM5, CISD2, CYP2U1-AS1, HADH, USP53, ENSG00000178636, PRDM5, EXOSC9, PGRMC2, NDUFC1, NAA15, SCOC, ENSG00000196951, ELMOD2,
MSMO1, HPF1, SAP30-DT, SPCS3, SPCS3-AS1, ENSG00000289149, CASP3, PRIMPOL, LRP2BP, ANKRD37, FRG1, FRG1-DT, CEP72, ENSG00000249650, TENT4A, MTRR, FASTKD3, NPR3, RAD1, BRIX1, SKP2, LMBRD2, RIMOC1, CCL28, C5orf34,
AC114956.1, MRPS30, MRPS30-DT, PELO-AS1, CDC20B, MIR449C, SLC38A9, GPBP1, ENSG00000289152, SLC30A5, POC5, AGGF1, ENSG00000285000, FAM151B, FAM151B-DT, ZCCHC9, CKMT2-AS1, RPS23, ENSG00000205464, ST13P12, XRCC4, TMEM167A, MIR2277, ENSG00000287180, ARB2A,
ARB2A-DT, RGMB, RGMB-AS1, CEP120, MARCHF3, HINT1, RAPGEF6, MATR3, TMCO6, PCDHGC4, SAP30L, SAP30L-AS1, GEMIN5, PWWP2A, ZBED8, NPM1, MIR3912, NEURL1B, ERGIC1, RNF44, DDX41, TMED9, HNRNPH1, CANX, HMGB3P22,
MAML1, SNRNP48, EEF1E1, LOC105374910, ENSG00000265818, TFAP2A-AS2, TFAP2A, ENSG00000285639, AL353152.2, LNC-LBCS, H3C3, H4C5, H2BC9, H3C7, H3C8, ZNF184, AL021918.5, GPSM3, SLC39A7, RXRB, KIFC1, PHF1, MAPK14, SRSF3, PIM1,
CCND3, PEX39, TJAP1, MAD2L1BP, GTPBP2, CDC5L, ENPP4, AL035701.1, EFHC1, KIAA1586, ZNF451, FAM135A, FAM135A-AS1, PHIP, HMGN3, HMGN3-AS1, BCKDHB, CEP162, PNRC1, PNRC1-DT, ENSG00000287044, SESN1, CEP57L1, CDK19, MARCKS,
DCBLD1, MCM9, AL137009.1, PKIB, RPS12, SLC18B1, MYB, CCDC28A, CCDC28A-AS1, VTA1, NMBR, SF3B5, KATNA1, NUP43, ULBP2, DCPH1, RMND1, LINC02901, RSPH3, TAGAP-AS1, MAD1L1, BRAT1, RAC1, KDELR2, DAGLB,
POLR1F, LINC01162, CDCA7L, KLHL7, ENSG00000230658, FAM221A, AC006026.3, CBX3, HNRNPA2B1, HIBADH, NOD1, GGCT, GARS1, ENSG00000196295, RP9P, STARD3NL, CDK13, ENSG00000259826, PSMA2, MRPL32, ENSG00000256646, PURB, AC004854.2, C7orf57, ZNF138

Transcription factor: E2F4 (E2F transcription factor 4)
